mitochondrial transcription (GO:0006390)
Homo sapiens, miEAA, GO Annotations indirect mature

microRNAs (307):
hsa-let-7a-5p, hsa-let-7b-5p, hsa-let-7c-5p, hsa-let-7d-5p, hsa-let-7e-5p, hsa-let-7f-5p, hsa-let-7g-5p, hsa-let-7i-5p, hsa-miR-1-3p, hsa-miR-100-3p, hsa-miR-101-3p, hsa-miR-101-5p, hsa-miR-103a-3p, hsa-miR-106a-5p, hsa-miR-106b-5p, hsa-miR-107, hsa-miR-1178-5p, hsa-miR-1179, hsa-miR-1182, hsa-miR-122-5p, hsa-miR-1228-3p, hsa-miR-1234-3p, hsa-miR-124-3p, hsa-miR-1253, hsa-miR-1255a,
hsa-miR-1255b-5p, hsa-miR-125b-2-3p, hsa-miR-126-3p, hsa-miR-126-5p, hsa-miR-1268a, hsa-miR-1268b, hsa-miR-1273h-5p, hsa-miR-1289, hsa-miR-129-5p, hsa-miR-1295a, hsa-miR-1304-3p, hsa-miR-1304-5p, hsa-miR-134-3p, hsa-miR-1343-3p, hsa-miR-142-5p, hsa-miR-143-3p, hsa-miR-143-5p, hsa-miR-149-3p, hsa-miR-155-5p, hsa-miR-15a-3p, hsa-miR-16-5p, hsa-miR-17-5p, hsa-miR-182-5p, hsa-miR-183-5p, hsa-miR-186-3p,
hsa-miR-1910-3p, hsa-miR-192-5p, hsa-miR-193b-3p, hsa-miR-197-3p, hsa-miR-1976, hsa-miR-199a-3p, hsa-miR-200a-3p, hsa-miR-202-3p, hsa-miR-203b-3p, hsa-miR-2054, hsa-miR-206, hsa-miR-20a-5p, hsa-miR-20b-5p, hsa-miR-21-5p, hsa-miR-2110, hsa-miR-2116-5p, hsa-miR-215-5p, hsa-miR-217-5p, hsa-miR-218-5p, hsa-miR-22-5p, hsa-miR-221-3p, hsa-miR-222-3p, hsa-miR-223-3p, hsa-miR-2276-3p, hsa-miR-23a-3p,
hsa-miR-23a-5p, hsa-miR-23b-5p, hsa-miR-2682-5p, hsa-miR-26a-5p, hsa-miR-26b-3p, hsa-miR-26b-5p, hsa-miR-29a-3p, hsa-miR-302a-3p, hsa-miR-302b-3p, hsa-miR-302c-3p, hsa-miR-302d-3p, hsa-miR-302e, hsa-miR-30b-3p, hsa-miR-30b-5p, hsa-miR-30c-1-3p, hsa-miR-30c-2-3p, hsa-miR-30c-5p, hsa-miR-30e-5p, hsa-miR-31-5p, hsa-miR-3115, hsa-miR-3135b, hsa-miR-3136-3p, hsa-miR-3140-5p, hsa-miR-3141, hsa-miR-3190-5p,
hsa-miR-3192-5p, hsa-miR-3198, hsa-miR-3199, hsa-miR-335-5p, hsa-miR-337-3p, hsa-miR-340-3p, hsa-miR-340-5p, hsa-miR-34a-5p, hsa-miR-34b-5p, hsa-miR-3605-5p, hsa-miR-3609, hsa-miR-3612, hsa-miR-3622a-3p, hsa-miR-3622b-3p, hsa-miR-363-5p, hsa-miR-3652, hsa-miR-365a-5p, hsa-miR-365b-5p, hsa-miR-3664-3p, hsa-miR-3689a-3p, hsa-miR-3689b-3p, hsa-miR-3689c, hsa-miR-3689d, hsa-miR-3690, hsa-miR-372-3p,
hsa-miR-373-3p, hsa-miR-377-5p, hsa-miR-3907, hsa-miR-3912-3p, hsa-miR-3926, hsa-miR-3927-5p, hsa-miR-3929, hsa-miR-3934-3p, hsa-miR-423-3p, hsa-miR-4254, hsa-miR-4267, hsa-miR-4271, hsa-miR-4274, hsa-miR-4275, hsa-miR-4279, hsa-miR-4290, hsa-miR-4294, hsa-miR-4309, hsa-miR-4328, hsa-miR-4424, hsa-miR-4430, hsa-miR-4432, hsa-miR-4433a-3p, hsa-miR-4456, hsa-miR-4458,
hsa-miR-4478, hsa-miR-448, hsa-miR-4485-5p, hsa-miR-449c-5p, hsa-miR-4500, hsa-miR-4534, hsa-miR-4638-5p, hsa-miR-4639-3p, hsa-miR-4662a-3p, hsa-miR-4677-3p, hsa-miR-4677-5p, hsa-miR-4679, hsa-miR-4695-5p, hsa-miR-4708-5p, hsa-miR-4714-3p, hsa-miR-4717-3p, hsa-miR-4719, hsa-miR-4722-3p, hsa-miR-4725-3p, hsa-miR-4728-5p, hsa-miR-4731-3p, hsa-miR-4731-5p, hsa-miR-4736, hsa-miR-4740-3p, hsa-miR-4747-3p,
hsa-miR-4768-3p, hsa-miR-4770, hsa-miR-4784, hsa-miR-4786-3p, hsa-miR-4795-3p, hsa-miR-4795-5p, hsa-miR-4796-3p, hsa-miR-4801, hsa-miR-484, hsa-miR-485-5p, hsa-miR-491-5p, hsa-miR-494-3p, hsa-miR-498-5p, hsa-miR-499a-5p, hsa-miR-5001-3p, hsa-miR-504-3p, hsa-miR-5089-5p, hsa-miR-512-3p, hsa-miR-519a-3p, hsa-miR-519b-3p, hsa-miR-519c-3p, hsa-miR-519d-3p, hsa-miR-520a-3p, hsa-miR-520a-5p, hsa-miR-520b-3p,
hsa-miR-520c-3p, hsa-miR-520d-3p, hsa-miR-520e-3p, hsa-miR-520g-3p, hsa-miR-520h, hsa-miR-525-5p, hsa-miR-526b-3p, hsa-miR-541-3p, hsa-miR-548ah-5p, hsa-miR-548av-3p, hsa-miR-548c-3p, hsa-miR-548s, hsa-miR-5589-5p, hsa-miR-5590-3p, hsa-miR-5693, hsa-miR-5698, hsa-miR-5704, hsa-miR-580-3p, hsa-miR-582-5p, hsa-miR-590-5p, hsa-miR-592, hsa-miR-6069, hsa-miR-6079, hsa-miR-6083, hsa-miR-6086,
hsa-miR-6088, hsa-miR-610, hsa-miR-6128, hsa-miR-613, hsa-miR-615-3p, hsa-miR-619-5p, hsa-miR-621, hsa-miR-6499-3p, hsa-miR-650, hsa-miR-6506-5p, hsa-miR-6511a-5p, hsa-miR-6514-5p, hsa-miR-652-5p, hsa-miR-654-5p, hsa-miR-655-5p, hsa-miR-663b, hsa-miR-665, hsa-miR-671-5p, hsa-miR-6716-5p, hsa-miR-6727-3p, hsa-miR-6731-5p, hsa-miR-6736-3p, hsa-miR-6741-3p, hsa-miR-6741-5p, hsa-miR-6745,
hsa-miR-6747-3p, hsa-miR-6767-3p, hsa-miR-6769a-5p, hsa-miR-6769b-5p, hsa-miR-6770-5p, hsa-miR-6778-3p, hsa-miR-6779-5p, hsa-miR-6780a-5p, hsa-miR-6780b-5p, hsa-miR-6783-3p, hsa-miR-6785-5p, hsa-miR-6787-3p, hsa-miR-6788-5p, hsa-miR-6789-3p, hsa-miR-6793-3p, hsa-miR-6794-3p, hsa-miR-6799-5p, hsa-miR-6806-5p, hsa-miR-6808-5p, hsa-miR-6828-5p, hsa-miR-6832-3p, hsa-miR-6840-3p, hsa-miR-6849-3p, hsa-miR-6851-5p, hsa-miR-6871-5p,
hsa-miR-6878-5p, hsa-miR-6880-5p, hsa-miR-6882-5p, hsa-miR-6883-5p, hsa-miR-6884-5p, hsa-miR-6890-3p, hsa-miR-6893-5p, hsa-miR-6894-5p, hsa-miR-7106-5p, hsa-miR-7107-5p, hsa-miR-7108-5p, hsa-miR-7114-5p, hsa-miR-7155-3p, hsa-miR-744-5p, hsa-miR-761, hsa-miR-7847-3p, hsa-miR-8052, hsa-miR-8055, hsa-miR-8064, hsa-miR-8082, hsa-miR-8085, hsa-miR-8087, hsa-miR-8485, hsa-miR-874-5p, hsa-miR-9-5p,
hsa-miR-92a-2-5p, hsa-miR-92a-3p, hsa-miR-93-5p, hsa-miR-940, hsa-miR-943, hsa-miR-96-5p, hsa-miR-98-5p
